Organism: Homo sapiens
Source: Enrichr library PFOCR Pathways 2023
Set type: genes read from a pathway figure of a published paper
Resource: https://pfocr.wikipathways.org/

Genes (10):
CNBP EGR1 ENO1 ENO1B GLUL GM2A HSPA9 RPLP2 TP53 ZNF148

Gene set: PMC2579774 F4
Study: PMC2579774
